Germ layer formation at gastrulation
Homo sapiens, Harmonizome dataset Reactome Pathways 2024

Link: https://reactome.org/PathwayBrowser/#/R-HSA-9754189
Set type: pathway
Association: protein-pathway associations from curated pathways
Measurement: association by literature curation

Genes (16):
CTNNB1, SOX2, LEF1, TBXT, SMAD3, TRIM33, BMP4, EOMES, TCF7, MIXL1, SMAD2, SMAD4, TBPL2, FOXH1, GSC, NANOG
